# Somatic spine

Organism: Homo sapiens
Source: Enrichr library Jensen COMPARTMENTS
Set type: proteins located in a subcellular compartment
Resource: http://compartments.jensenlab.org/

Genes (28):
PPP3CA KRT6B NPS NPY TAC1 NPL TUBB3 CHAT NTM PCP4 GNRH1 MARCHF7 CABIN1 DBN1 AGTR2 STH SPG7 PDYN RAPSN GRIA1 CALB1 THY1 CHL1 CHRNA4 HDC
UBE3B FAT1 CRH
